Organism: Mus musculus
Source: Gene Ontology annotations
Aspect: cellular component
Evidence codes: EXP inferred from experiment; IBA biological aspect of ancestor; IDA direct assay; IEA electronic annotation; IMP mutant phenotype; ISO sequence orthology; ISS sequence or structural similarity

Genes annotated directly (47):
- Slc29a2 (solute carrier family 29 (nucleoside transporters), member 2): located in, ISS
- Canx (calnexin): located in, IDA PMID:28811369
- Majin: is active in, IEA | located in, ISO PMID:30718482
- Tmem18 (transmembrane protein 18): is active in, IBA | located in, IDA (part of paraventricular hypothalamic nucleus) PMID:28811369; ISS; IEA; ISO
- Osbpl8 (oxysterol binding protein-like 8): located in, IMP PMID:22683860; IEA; ISO
- Stx1a (syntaxin 1A (brain)): located in, IDA PMID:11092755
- Nrm: is active in, IBA | located in, EXP PMID:28600179; IEA; ISO
- Txlng (taxilin gamma): located in, IDA PMID:19913514; IEA; ISO
- Retsat (retinol saturase (all trans retinol 13,14 reductase)): located in, IDA PMID:15358783
- Syne1: is active in, IBA | located in, ISO
- Tug1 (taurine upregulated gene 1): located in, EXP PMID:32894169; IEA
- Tmem201 (transmembrane protein 201): is active in, IBA | located in, IDA PMID:22349700; IEA; ISO
- Lmna (lamin A): located in, IDA PMID:11092755; IDA PMID:17164264; IDA PMID:32175648; IEA
- Osbpl3 (oxysterol binding protein-like 3): is active in, IBA | located in, IEA; ISO
- Osbpl7 (oxysterol binding protein-like 7): is active in, IBA
- Plcb1 (phospholipase C, beta 1): located in, EXP PMID:18802028; IEA
- Kpna2 (karyopherin subunit alpha 2): is active in, ISO
- Nup62 (nucleoporin 62): located in, IDA PMID:22683860; ISO; IEA
- Epc1 (enhancer of polycomb homolog 1): located in, IEA; ISO PMID:10976108
- Sephs1 (selenophosphate synthetase 1): located in, ISS; ISO
- Nrxn1 (neurexin I): located in, IDA (part of hippocampal pyramidal neuron; part of neuronal cell body) PMID:19036990
- Nat8f7 (N-acetyltransferase 8 (GCN5-related) family member 7): located in, IDA PMID:25123547
- Nutf2: located in, ISS; ISO
- Myorg (myogenesis regulating glycosidase (putative)): located in, EXP PMID:17062158; IDA PMID:19706595; IEA
- Qrich2 (glutamine rich 2): located in, EXP PMID:30683861; IEA
- Bcl2 (B cell leukemia/lymphoma 2): located in, IDA (part of brain) PMID:8030757; IDA (part of brain venous system) PMID:8030757; IEA; ISO
- Tmem168 (transmembrane protein 168): located in, IDA (part of cardiac muscle cell) PMID:32175648; IDA PMID:32175648; IEA; ISO
- Maco1 (macoilin 1): is active in, IBA | located in, IDA PMID:15255972; ISS; IEA
- Lbr (lamin B receptor): located in, IDA PMID:18785926; IEA; ISO
- Lemd2 (LEM domain containing 2): located in, IDA (part of fibroblast) PMID:16339967; IEA; ISO
- Repin1 (replication initiator 1): located in, IDA PMID:20727851
- Nup35 (nucleoporin 35): located in, IEA; ISS; ISO
- Cmtm3 (CKLF-like MARVEL transmembrane domain containing 3): located in, IDA PMID:15196959
- Hpn (hepsin): colocalizes with, ISS; ISO
- Lpin1 (lipin 1): located in, EXP PMID:21397848; IDA PMID:22134922; IEA
- Nat8f3 (N-acetyltransferase 8 (GCN5-related) family member 3): located in, IDA PMID:25123547; IEA
- Tor1aip1 (torsin A interacting protein 1): is active in, IBA | located in, IEA; ISO
- Akap6 (A kinase anchor protein 6): is active in, IBA | located in, IDA (part of acinar cell; part of parotid gland) PMID:20164376; IEA; ISO
- Osbpl6 (oxysterol binding protein-like 6): is active in, IBA | located in, ISO
- Emd (emerin): located in, IDA PMID:17164264; IEA; ISO
- Syne2: is active in, IBA | located in, IDA PMID:22349700; ISO
- Trim27 (tripartite motif-containing 27): located in, IEA; ISO PMID:10976108
- Terb2 (telomere repeat binding bouquet formation protein 2): is active in, IEA
- Gnaq (guanine nucleotide binding protein, alpha q polypeptide): located in, IDA PMID:18802028; IEA
- Tmem38a (transmembrane protein 38A): located in, IDA (part of skeletal muscle) PMID:17611541; ISS; IEA
- Dmpk (dystrophia myotonica-protein kinase): located in, IDA PMID:15684391
- Spata46 (spermatogenesis associated 46): is active in, IBA | located in, IMP PMID:27488028; IEA

Genes annotated directly: located in, IEA; ISO (60):
Mindy3, Gch1, Dusp2, Dtx2, Klhdc2, Brip1, Mad2l1bp, Rtel1, Smox, Rangap1, Nr4a1, Nup153, Kdr, Gle1, Ak9, Phf20, Cuedc2, Mcm3ap, Kpnb1, Rbmx2, Ebp, Cers2, Setbp1, Pom121, Mad1l1,
Anxa4, Aaas, Myo6, Nup210l, Sun1, Sdcbp, Zc3hc1, Taf3, Mrtfa, Psen1, Grk5, Cemip, Clk1, Pak5, Fam169a, Dnajb2, Tbc1d20, Syne3, Plrg1, Gchfr, Ahctf1, Ipo5, Fzr1, Prickle1, Sun2,
Rnf6, Nup133, Hax1, Rif1, Ndc1, Casc3, Scrn1, Zfp383, Tor1a, Cenpv

Genes annotated directly: located in, ISO (106):
Arfgap1 Ptger4 Tmpo Spin1 Mlx Hacd3 Mrps23 Slc5a1 Tent4a Gata6 Slc16a3 Phf8 Cd38 Tnrc18 Apeh Huwe1 H2bw2 Gtf3c3 Prnp Tet1 Nos1ap Kpna4 Hmga1 Zbtb1 Nos1
Mrps14 Wdr3 Pml Tnks Tmem109 Sh3bgrl2 Rb1cc1 Thap7 Sult1e1 Ttc12 Apc Atp5mf Pde4d Tmc6 Ankrd17 Guca1b Nsf Dync2i2 Akirin1 Dhx37 Mrgprf Tchp Ptger3 Wdfy3 Wtap
Ccni Habp4 Gapdh Duxf3 Cdh5 Nlrp10 Hsd11b1 Slc52a3 Creb3l4 Dnajc2 Itgb4 Phf11a Ift122 Pum2 Duxf4 Rnf123 Nudt9 Atp2a3 Prkg2 Phf11b Kif5b Xpo1 Inpp4a Nup205 Gsto1
Brap Surf4 Hoxa7 Lmnb2 Ackr2 Rasa1 Rap1gap2 Clca2 Cep128 Lemd3 Cpne1 Pak1 Aen Tfdp1 Senp1 Epha3 Scai Yeats4 Phf11d Pcm1 Mpl C9orf72 Phlpp1 Gtpbp4 Utp18
Rab29 Dctn5 Ednra Lrrk2 Ctnnb1 Phf11c

Genes annotated directly: located in, ISS; IEA (11):
- Tex2 (testis expressed gene 2)
- Ptgds (prostaglandin D2 synthase (brain))
- Nup58 (nucleoporin 58)
- Brox (BRO1 domain and CAAX motif containing)
- Disp3 (dispatched RND transporter family member 3)
- Ints1 (integrator complex subunit 1)
- Sort1 (sortilin 1)
- Ints5 (integrator complex subunit 5)
- Cept1 (choline/ethanolaminephosphotransferase 1)
- Egfr (epidermal growth factor receptor)
- Noc4l (NOC4 like)

Genes annotated directly: located in, ISO; IEA (5):
Lmnb1, Npr1, Stau2, Ednrb, Cst3

Genes annotated directly: located in, ISS; IEA; ISO (46):
Nudt1, Spast, Tmem147, Tmc8, Alox5, Adra1a, Dnajb14, Ccnd2, Vapa, Lypla1, Nup107, Zfp354c, Nup85, Myof, Tmem97, Clic1, Tmem53, Nup50, Ctdnep1, Cnep1r1, Rbm15, Nup54, Tmco5a, Nsmf, Nlrp6,
Ambp, Bcl2l10, Aqp1, Nup155, Ltc4s, Dnajb12, Nup42, Nup93, Ints2, Sumo1, Senp2, Plpp6, Ccnd1, Nup98, Cdk4, Ranbp2, Alox5ap, Adra1b, Slc30a1, Tpr, Il15ra

Genes annotated directly: located in, IEA (16):
Bcl2l1 Dnajc1 Dtl Ei24 Erbin Iigp1 Mtdh Myct1 Nup210 Pafah1b1 Pld6 Rrp12 Shisa5 Slc22a3 Tmem176b Tor1b

Further genes annotated to more specific terms (57):
- Bok (BCL2-related ovarian killer)
- Fam209 (family with sequence similarity 209)
- Ugt2b1 (UDP glucuronosyltransferase 2 family, polypeptide B1)
- Ifi27l2b (interferon, alpha-inducible protein 27 like 2B)
- Smad3 (SMAD family member 3)
- Dpy19l2 (dpy-19 like 2)
- Tmx4 (thioredoxin-related transmembrane protein 4)
- P2rx6 (purinergic receptor P2X, ligand-gated ion channel, 6)
- Nemp1
- Tra2b (transformer 2 beta)
- Tm7sf2 (transmembrane 7 superfamily member 2)
- Ptgs2 (prostaglandin-endoperoxide synthase 2)
- Itpr3 (inositol 1,4,5-triphosphate receptor 3)
- Tmem120b (transmembrane protein 120B)
- Ugt2b5 (UDP glucuronosyltransferase 2 family, polypeptide B5)
- Clmn (calmin)
- Atp1b4 (ATPase Na+/K+ transporting, beta 4 polypeptide)
- Rnf13 (ring finger protein 13)
- Sirt1 (sirtuin 1)
- Nemp2
- Dhcr7 (7-dehydrocholesterol reductase)
- Syne4
- Ghrhr (growth hormone releasing hormone receptor)
- Terb1 (telomere repeat binding bouquet formation protein 1)
- Slc75a1 (solute carrier family 75 member 1)
- Nucb2 (nucleobindin 2)
- Smpd4 (sphingomyelin phosphodiesterase 4)
- Cav2 (caveolin 2)
- Zmpste24 (zinc metallopeptidase, STE24)
- Nav3 (neuron navigator 3)
- Sun5 (Sad1 and UNC84 domain containing 5)
- Ugt2b35 (UDP glucuronosyltransferase 2 family, polypeptide B35)
- Cptp (ceramide-1-phosphate transfer protein)
- Ifi27l2a (interferon, alpha-inducible protein 27 like 2A)
- Sun3 (Sad1 and UNC84 domain containing 3)
- Smad1 (SMAD family member 1)
- Arl6ip6 (ADP-ribosylation factor-like 6 interacting protein 6)
- Unc50 (unc-50 homolog)
- Kcnh1 (potassium voltage-gated channel, subfamily H (eag-related), member 1)
- Ifi27 (interferon, alpha-inducible protein 27)
- Itpr1 (inositol 1,4,5-trisphosphate receptor 1)
- Tmem120a (transmembrane protein 120A)
- Ern1 (endoplasmic reticulum to nucleus signalling 1)
- Psen2 (presenilin 2)
- Lrpprc (leucine-rich PPR-motif containing)
- Ugt2b38 (UDP glucuronosyltransferase 2 family, polypeptide B38)
- Snca (synuclein, alpha)
- Eno1 (enolase 1, alpha non-neuron)
- Kash5 (KASH domain containing 5)
- Tmem43 (transmembrane protein 43)
- Grm5 (glutamate receptor, metabotropic 5)
- Sigmar1 (sigma non-opioid intracellular receptor 1)
- Ugt2b36 (UDP glucuronosyltransferase 2 family, polypeptide B36)
- Ugt2b37 (UDP glucuronosyltransferase 2 family, polypeptide B37)
- Iffo1 (intermediate filament family orphan 1)
- Itprip (inositol 1,4,5-triphosphate receptor interacting protein)
- Spag4 (sperm associated antigen 4)

GO term: nuclear membrane
Either of the lipid bilayers that surround the nucleus and form the nuclear envelope; excludes the intermembrane space.
Identifier: GO:0031965
Parent terms: is a organelle membrane; part of nuclear envelope
Child terms with annotated genes: nuclear inner membrane (54); nuclear outer membrane (35)
